Organism: Homo sapiens
Source: Probes & Drugs

Targets (6):
- GAA (alpha glucosidase): biochemical pActivity 5.1
- KMT2A (lysine methyltransferase 2A): biochemical pActivity 4.8
- MAPT (microtubule associated protein tau): biochemical pActivity 4.65
- MEN1 (menin 1): biochemical pActivity 4.8
- POLB (DNA polymerase beta): biochemical pActivity 4.45
- RAB9A (RAB9A, member RAS oncogene family): biochemical pActivity 5.8

Compound: PD242133
